L-kynurenine:glyoxylate transaminase activity
Homo sapiens, Gene Ontology annotations

Catalysis of the reaction: L-kynurenine + glyoxylate = 4-(2-aminophenyl)-2,4-dioxobutanoate + glycine.

Identifier: GO:0047315
Synonyms: kynurenine-glyoxylate aminotransferase activity; kynurenine-glyoxylate transaminase activity
Parent terms: is a transaminase activity
Aspect: molecular function
Evidence codes: IDA direct assay; IEA electronic annotation; ISS sequence or structural similarity

Genes annotated directly (2):
- AADAT (aminoadipate aminotransferase): enables, IDA PMID:18620547; IEA
- KYAT3 (kynurenine aminotransferase 3): enables, IEA; ISS
